Organism: Homo sapiens
Source: Harmonizome dataset CCLE Cell Line Gene Expression Profiles
Set type: cell line
Association: gene-cell line associations by differential expression of gene across cell lines
Measurement: gene expression by microarray

High expression (258):
RAB7A, ISY1, EMILIN1, GLB1L, ACAD9, MMP15, CSPG4, SDC3, RXRG, PNLIP, KIRREL1, GPR180, LINC00310, NCAM1, EXTL1, ST8SIA5, DNAJC13, THEM4, MELTF, CEP63, LGI3, ZIM3, PSMD6, LOXL4, ROPN1,
B3GLCT, ZNF106, ITPK1, KRT35, ARHGEF11, HERC2, DAAM2, GDNF, NGFR, ARHGAP31, TYRO3, PRKCD, MCAM, KATNAL1, SPRED1, PRC1, GAS7, MRGPRX4, PIK3R4, MOXD1, CD200, VAT1, MYH10, FGL2, MRPL3,
CHST14, PLEKHO2, MAP3K11, NPHP3, CIMAP1C, EEFSEC, DEFB124, CPN1, SYNM, SHISA4, PLCG1, LINC00327, TMEM229B, MPZ, SNX4, CLSTN2, SOX10, NFATC2, SLC35F1, GRIK2, HPS5, ITGB3, RPL23AP32, PLEKHM2, SH3PXD2A,
LINC00479, SNX1, TNIK, PLSCR4, ZCCHC24, ZNF827, TGDS, SELENON, SEC61A1, ITIH5, ST6GALNAC3, ZCCHC17, LOC441666, ANKS1A, XPO4, IL17D, OLFML2A, SASH1, MIMS1, XYLT1, POU5F2, SORCS1, STARD13, KCNJ10, OSBPL1A,
ACSBG1, SNAI1, S100A1, CORO2B, ATP1B3, C10orf90, IFNGR2, FOXD3, SEMA3B, USP8, CD276, AEBP1, SNUPN, LOXL3, MYO5A, SYT6, SLC24A2, SPATA13, DMTN, TRIOBP, RAB8B, RPN1, ROPN1L, PPT2, SLITRK2,
TPRA1, SLC66A1, AGPAT1, CRYBA1, TTC19, INKA2, SSH1, ENOX1, KLF9, STON1, PKNOX2, EHD3, ATP4B, FMN2, SLC35B2, TTLL4, TIAM1, PDIA5, CITED1, ITGB5, TRPM1, CNP, ANKRD45, OLIG2, SNX10,
PTPN9, SLC5A4, S100A3, EIF2AK4, SOX5, MUC7, DCT, C3orf70, KREMEN1, KPNA3, CNDP1, THBS2, LDLRAP1, HMGXB4, CADM4, PDGFA, XRN1, TAMALIN, OAZ2, LAMA4, RNF13, DIPK1C, MAFF, FAM20C, TTTY15,
SERPINA3, BIN3, PLN, PIMREG, RNF7, ADAMTS9, FBXO7, NUSAP1, PCDH12, S100B, SNRPB2, BACE2, GPNMB, KCNA2, PLEKHA4, ACP5, MGLL, CMTM5, GPR161, H1-1, GK5, U2SURP, FLT1, RAB9BP1, TRIM51,
ITIH6, PSMB4, SH3GL1P2, C4orf54, LRP8, APOLD1, COL9A3, SPART, RPAP1, CHPF, PMP2, ZNF674, PNPLA3, GLI2, SLC1A4, SMYD1, SLC25A26, ETV5, ZNF148, SNED1, SLC4A3, TBX2, APOD, FOXB1, CRTC2,
SPTBN1, SOX6, VPS41, CYP27A1, SLC23A2, MGC16025, LRRC4B, ST3GAL5, HMCES, TPT1-AS1, SERPINE2, DPY19L1, RFTN2, CHL1, ASTE1, ACAT2, MS4A2, TGOLN2, ATP1A1, MMP1, EMC7, MGAM, ABTB1, MITF, PLOD3,
PCBP4, COL15A1, CHST1, KBTBD2, LRRK2, TSPAN14, SH2B3, ARPC1B

Low expression (241):
ALKBH6, CIB3, SMR3B, CDKL2, C19orf44, LOC100652911, BBS1, SMOC2, TAAR5, ATL3, LOC100652999, ZNF474, SPINK2, AUH, LONP2, FCRL3, PCDHGA10, PHYHD1, LINC01023, ADCYAP1R1, FNDC5, KLRA1P, CKM, LINC02877, TH,
CC2D2B, DNAH7, SMCP, METTL21C, JPH3, SYNPO2L, PSENEN, NLRP6, MST1L, TSPAN11, MAP4K3, TRAV8-3, TMEM61, OPRPN, ACOD1, USP49, MOGAT2, ZFP90, HTR6, ERN2, UTS2, GAS8-AS1, AOAH, CAGE1, MYL2,
SYT8, SPATA31G1, GPD1, SERTAD3, LOC100505853, LOC284788, PATE1, SLC29A3, C21orf91-OT1, PLEKHG6, DAND5, WWOX, YWHAH-AS1, KASH5, ITGAD, SHH, POU6F2, NKPD1, ZNF79, CCDC120, KIR2DL4, VPREB1, G6PC2, SCGB2B2, TDH,
SDHAF1, LOC283693, GAN, ZHX1, PCDHA9, SIRT3, CAMSAP1, THBS4, MELTF-AS1, SYT5, OGT, LINC00445, TUBA4B, ZNF784, DNAAF2, SSTR4, CDK15, BMP5, KAT8, HBG2, ANKRD19P, OR2C3, PRR30, ZNF891, LKAAEAR1,
LTA4H, CYSRT1, CD209, SEZ6, CASQ1, OR52A1, SIPA1L3, PRPF39, FLJ32154, PADI4, FLJ31356, TGM5, NPIPB15, SAXO5, ATP1A3, RAD52, MYF6, FOLR1, PDS5A, FCER1A, EXD2, PCBD2, KRTAP2-4, PPA1, C15orf62,
CDC42SE2, SEPTIN1, CLSTN3, CACNG4, BTNL8, VPS13A, PEX5, SERPINA10, ENKUR, LOC645188, FLJ32790, CALY, CCDC63, CARNS1, SPATA12, SYCE1L, SPAG8, LRRC10B, ESR1, SUDS3, HIPK3, CCL25, LOC283194, PSG11, LRRC75B,
ASCL3, FGL1, MED7, IGLV3-10, PEX2, GATA5, MAGI1-IT1, TEC, GABRR2, LOC100129476, CAMSAP3, EFS, TLX1, CISH, CCDC87, AWAT1, IL21R, VWA5B1, GDF9, SLC39A11, PSORS1C1, C8orf76, PLA2G5, REEP2, ZNF354A,
LOC100506368, VEZT, LIMS2, XIRP1, FGD2, SERPINA1, NCKAP1L, DNAJC9-AS1, GK2, KLRB1, MAPKAPK5-AS1, DPPA2, YARS2, PSG2, EYA2, LOC100506585, BTF3P11, STPG2, ZNF250, CAMLG, EPHA8, LEFTY2, PCDH10, PLA2G2F, TMEM216,
ZNF563, MOV10L1, SEC24B-AS1, ATOH7, TMEM186, CDHR2, FCHSD2, CMIP, NOS1AP, ARMCX4, ATP1A2, BTBD10, TBL1Y, RPL10L, PPP4R3A, PEX13, TAF7, HNRNPA1, PROK1, EIF3M, PDZK1IP1, PLA2G1B, GAL3ST2, IVL, LOC100289230,
CPLX1, LOC100505776, CREB3L1, SAGE1, ABCC11, ZNF585B, ALPG, HTR3A, FPGS, FLJ22184, CPNE9, SCN3B, ZNF302, NR2C1, SIK1, SYNGR4

Gene set: COLO800
